# FAS signaling pathway

Organism: Rattus norvegicus
Source: PANTHER Pathway, Enrichment Map gene sets
Note: members projected from human orthologs

Genes (27):
- Apaf1 (apoptotic peptidase activating factor 1)
- Capg (capping actin protein, gelsolin like)
- Casp3 (caspase 3)
- Casp6 (caspase 6)
- Casp7 (caspase 7)
- Casp8 (caspase 8)
- Casp9 (caspase 9)
- Cflar (CASP8 and FADD-like apoptosis regulator)
- Daxx (death-domain associated protein)
- Dffb (DNA fragmentation factor subunit beta)
- Fadd (Fas associated via death domain)
- Faf1 (Fas associated factor 1)
- Fas (Fas cell surface death receptor)
- Faslg (Fas ligand)
- Gsn (gelsolin)
- Jun (Jun proto-oncogene, AP-1 transcription factor subunit)
- Lmna (lamin A/C)
- Lmnb1 (lamin B1)
- Lmnb2 (lamin B2)
- Map2k4 (mitogen activated protein kinase kinase 4)
- Mapk10 (mitogen activated protein kinase 10)
- Mapk8 (mitogen-activated protein kinase 8)
- Mapk9 (mitogen-activated protein kinase 9)
- Parp1 (poly (ADP-ribose) polymerase 1)
- Parp2 (poly (ADP-ribose) polymerase 2)
- Parp3 (poly (ADP-ribose) polymerase family, member 3)
- Scin (scinderin)

Identifier: P00020
